Organism: Mus musculus
Source: miEAA, NPInter precursor

microRNAs (4):
- mmu-mir-125a
- mmu-mir-27a
- mmu-mir-125b-1
- mmu-mir-27b

microRNA set: NONMMUG032560
